Organism: Rattus norvegicus
Source: Alliance of Genome Resources disease annotations
Evidence codes: IEA electronic annotation

Associated genes (5):
- Clcn3 (Cl-/H+ antiporter 3): implicated via orthology, IEA based on Clcn3 (Mmu)
- Clcn6 (Cl-/H+ antiporter 6): implicated via orthology, IEA based on Clcn6 (Mmu)
- Cln3 (CLN3 lysosomal/endosomal transmembrane protein, battenin): implicated via orthology, IEA based on CLN3 (Hsa), Cln3 (Mmu), YHC3 (Sce), cln3 (Dre)
- Ppt1 (palmitoyl-protein thioesterase 1): implicated via orthology, IEA based on Ppt1 (Mmu)
- Sbds (Sbds, ribosome maturation factor): implicated via orthology, IEA based on SDO1 (Sce)

Disease: neuronal ceroid lipofuscinosis 3
A neuronal ceroid lipofuscinosis that is characterized by juvenile-onset of progressive dementia, seizures, and progressive visual failure and an ultrastructural pattern of lipopigment with a 'fingerprint' profile and has material basis in homozygous or compound heterozygous mutation in the CLN3 gene on chromosome 16p11.
Identifier: DOID:0110731
Synonyms: Batten disease; Batten Spielmeyer Vogt disease; CLN3; CLN3-RELATED DISORDER; CLN3-related neuronal ceroid lipofuscinoses; CLN3-related neuronal ceroid lipofuscinosis
Parent terms: is a autosomal recessive disease; is a neuronal ceroid lipofuscinosis
